CCACCA tRNA nucleotidyltransferase activity
Canis lupus familiaris, Gene Ontology annotations

Catalysis of the reaction: a tRNA with a 3' CCA end + 2 CTP + ATP = a tRNA with a 3' CCACCA end + 3 diphosphate.

Identifier: GO:0160016
Parent terms: is a cytidylyltransferase activity; is a catalytic activity, acting on a tRNA
Aspect: molecular function
Evidence codes: IEA electronic annotation

Genes annotated directly (1):
- TRNT1 (tRNA nucleotidyl transferase 1): enables, IEA
